Disease: Spinocerebellar ataxia type 44
Species: Homo sapiens
Database: Orphanet rare diseases and associated genes
Identifier: ORPHA:631095
Parent terms: is a Autosomal dominant cerebellar ataxia type III

Associated genes (1):
- GRM1 (glutamate metabotropic receptor 1): disease-causing germline mutation(s), PMID:28886343
